GO term: NADP+ biosynthetic process
Species: Mus musculus
Database: Gene Ontology annotations
Description: The chemical reactions and pathways resulting in the formation of nicotinamide adenine dinucleotide phosphate (NADP+) from NAD+. NADP+ is a coenzyme that interconverts with its reduced form, NADPH, in many redox and biosynthetic reactions.
Identifier: GO:0006741
Synonyms: NADP (oxidized) biosynthesis; NADP (oxidized) biosynthetic process; NADP (reduced) biosynthesis; NADP (reduced) biosynthetic process; NADP anabolism; NADP biosynthesis
Parent terms: is a purine nucleotide biosynthetic process; is a NADP+ metabolic process; is a nicotinamide nucleotide biosynthetic process; is a NAD+ metabolic process
Aspect: biological process
Evidence codes: IBA biological aspect of ancestor; IDA direct assay; IEA electronic annotation; IMP mutant phenotype; ISO sequence orthology

Genes annotated directly (5):
- G6pdx (glucose-6-phosphate dehydrogenase X-linked): acts upstream of or within, IMP PMID:10627286; IMP PMID:14757696; IMP PMID:15271799; IMP PMID:15998684; 8 more
- Idh2 (isocitrate dehydrogenase 2 (NADP+), mitochondrial): involved in, ISO; IEA
- Nadk (NAD kinase): involved in, IMP PMID:33928788; IEA; IBA; ISO
- Nampt (nicotinamide phosphoribosyltransferase): involved in, IMP PMID:33928788; IDA PMID:36841051
- Nmnat2 (nicotinamide nucleotide adenylyltransferase 2): involved in, IMP PMID:33928788; IDA PMID:36841051
